Disease: MEND syndrome
Species: Homo sapiens
Database: GenCC gene-disease validity submissions
Identifier: MONDO:0010498

Genes (1):
- EBP (EBP cholestenol delta-isomerase): definitive (x-linked, ClinGen) PMID:10391218 PMID:12503101; moderate (x-linked, Genomics England PanelApp); strong (x-linked, Labcorp Genetics (formerly Invitae)) PMID:12503101 PMID:20949533; supportive (x-linked, Orphanet) PMID:24459067; 1 more
